GO term: dethiobiotin synthase activity
Species: Pseudomonas aeruginosa PAO1
Database: Gene Ontology annotations
Description: Catalysis of the reaction: 7,8-diaminononanoate + ATP + CO2 = ADP + dethiobiotin + 4 H+ + phosphate.
Identifier: GO:0004141
Parent terms: is a cyclo-ligase activity
Aspect: molecular function
Evidence codes: IBA biological aspect of ancestor; IEA electronic annotation

Genes annotated directly (1):
- bioD (ATP-dependent dethiobiotin synthetase BioD): enables, IEA; IBA
